Organism: Mus musculus
Source: miEAA, miRWalk GO mature

microRNAs (12):
mmu-miR-362-5p mmu-miR-324-3p mmu-miR-7b-5p mmu-miR-101a-3p mmu-miR-130a-3p mmu-miR-101b-3p mmu-miR-124-3p mmu-miR-340-5p mmu-miR-758-3p mmu-let-7b-5p mmu-miR-301b-3p mmu-miR-19a-3p

microRNA set: GO0008266 poly u rna binding
